GO term: ascospore-type prospore assembly
Species: Candidozyma auris
Database: Gene Ontology annotations
Description: During ascospore formation, the process in which each haploid nucleus becomes encapsulated by a double membrane.
Identifier: GO:0031321
Synonyms: ascospore-type prospore formation
Parent terms: is a developmental process involved in reproduction; is a cellular component assembly involved in morphogenesis; is a meiotic cell cycle process; part of ascospore formation
Child terms with annotated genes: ascospore-type prospore-specific spindle pole body remodeling (2); ascospore-type prospore membrane formation (6)
Aspect: biological process
Evidence codes: IEA electronic annotation

Genes annotated directly: acts upstream of or within, IEA (5):
B9J08_003765, B9J08_004240, B9J08_004691, B9J08_004948, PGA4

Further genes annotated to more specific terms (6):
B9J08_000444 B9J08_000485 B9J08_000529 B9J08_002401 B9J08_002876 CDC10
